GO term: erythrocyte enucleation
Species: Danio rerio
Database: Gene Ontology annotations
Description: The process in which nucleated precursor cells lose their nucleus during erythrocyte maturation.
Identifier: GO:0043131
Parent terms: is a enucleation; part of enucleate erythrocyte maturation
Aspect: biological process
Evidence codes: ISS sequence or structural similarity

Genes annotated directly (1):
- nemp1 (nuclear envelope integral membrane protein 1): involved in, ISS
